abnormal peritubular myoid cell morphology
Mus musculus, Mouse Genome Informatics, Mammalian Phenotype annotations of single-gene genotypes

any structural anomaly of the flattened smooth myoepithelial cells of mesodermal origin that lie just outside the basal lamina of the seminiferous tubule

Identifier: MP:0006420
Synonyms: abnormal peritubular contractile cells; abnormal PTM cells
Parent terms: is a abnormal seminiferous tubule morphology
Child terms with annotated genes: decreased number of peritubular myoid cells (3)

Genes whose perturbation gives this phenotype (4):
- Ar (androgen receptor): Ar<tm1.1Verh>/Y PMID:14745012
- Dhh (desert hedgehog): Dhh<tm1Amc>/Dhh<tm1Amc> PMID:11090455
- H3f4 (H3.4 histone, cluster member): H3f4<em1Aha>/H3f4<em1Aha> PMID:39624989
- Nr0b1 (nuclear receptor subfamily 0, group B, member 1): Nr0b1<tm1.1Lja>/Y PMID:11564714

Further genes annotated to more specific terms (1):
Fgf9
